Organism: Mus musculus
Source: miEAA, miRWalk GO mature

microRNAs (6):
- mmu-miR-200a-3p
- mmu-miR-26a-5p
- mmu-miR-30e-5p
- mmu-miR-324-3p
- mmu-miR-425-5p
- mmu-miR-9-5p

microRNA set: GO0031253 cell projection membrane
